# mesenchymal cell differentiation involved in lung development

Organism: Mus musculus
Source: Gene Ontology annotations
Aspect: biological process
Evidence codes: IGI genetic interaction

The process in which a relatively unspecialized cell acquires specialized features of a mesenchymal cell of the lung. A mesenchymal cell is a loosely associated cell that is part of the connective tissue in an organism. Mesenchymal cells give rise to more mature connective tissue cell types.

Genes annotated directly (2):
- Fgf10 (fibroblast growth factor 10): acts upstream of or within, IGI with Fgfr2 PMID:16989802
- Fgfr2 (fibroblast growth factor receptor 2): acts upstream of or within, IGI with Fgf10 PMID:16989802

Identifier: GO:0060915
Parent terms: is a mesenchymal cell differentiation; part of lung development
